AADN04001195.1
Gallus gallus, miEAA, miRBase Chromosomes mature

microRNAs (2):
gga-miR-7478-3p, gga-miR-7478-5p
